Organism: Homo sapiens
Source: MSigDB 2026.2.Hs, Human Phenotype Ontology

Members (49):
- PRKCD (protein kinase C delta)
- RFXAP (regulatory factor X associated protein)
- CASP10 (caspase 10)
- WAS (WASP actin nucleation promoting factor)
- STK4 (serine/threonine kinase 4)
- LCP2 (lymphocyte cytosolic protein 2)
- DEF6 (DEF6 guanine nucleotide exchange factor)
- PIK3CG (phosphatidylinositol-4,5-bisphosphate 3-kinase catalytic subunit gamma)
- STAT3 (signal transducer and activator of transcription 3)
- LRBA (LPS responsive beige-like anchor protein)
- NLRP1 (NLR family pyrin domain containing 1)
- TRAC (T cell receptor alpha constant)
- TLR8 (toll like receptor 8)
- RFX5 (regulatory factor X5)
- STIM1 (stromal interaction molecule 1)
- CD247 (CD247 molecule)
- DRG1 (developmentally regulated GTP binding protein 1)
- RFXANK (regulatory factor X associated ankyrin containing protein)
- COPZ1 (coat protein complex I subunit zeta 1)
- ITK (IL2 inducible T cell kinase)
- FASLG (Fas ligand)
- CTLA4 (cytotoxic T-lymphocyte associated protein 4)
- CIITA (class II major histocompatibility complex transactivator)
- DCLRE1C (DNA cross-link repair 1C)
- ACP5 (acid phosphatase 5, tartrate resistant)
- FOXP3 (forkhead box P3)
- TPP2 (tripeptidyl peptidase 2)
- IL2RB (interleukin 2 receptor subunit beta)
- PI4KA (phosphatidylinositol 4-kinase alpha)
- NFKB1 (nuclear factor kappa B subunit 1)
- NBN (nibrin)
- PSMG2 (proteasome assembly chaperone 2)
- RAG1 (recombination activating 1)
- RAG2 (recombination activating 2)
- ARPC5 (actin related protein 2/3 complex subunit 5)
- PLD4 (phospholipase D family member 4)
- ZAP70 (zeta chain of T cell receptor associated protein kinase 70)
- IKZF2 (IKAROS family zinc finger 2)
- IL2RA (interleukin 2 receptor subunit alpha)
- RASGRP1 (RAS guanyl releasing protein 1)
- NHEJ1 (non-homologous end joining factor 1)
- STAT1 (signal transducer and activator of transcription 1)
- DOCK11 (dedicator of cytokinesis 11)
- FAS (Fas cell surface death receptor)
- ADA (adenosine deaminase)
- CD3G (CD3 gamma subunit of T-cell receptor complex)
- PNP (purine nucleoside phosphorylase)
- TTC7A (tetratricopeptide repeat domain 7A)
- CBLB (Cbl proto-oncogene B)

Gene set: HP_AUTOIMMUNE_HEMOLYTIC_ANEMIA
Autoimmune hemolytic anemia. An autoimmune form of hemolytic anemia. [https://orcid.org/0000-0002-0736-9199]
Exact source: HP:0001890
